Organism: Mus musculus
Source: miEAA, GO Annotations indirect mature

microRNAs (1):
- mmu-miR-19b-3p

microRNA set: lymphoid lineage cell migration (GO:0097534)
